Therapeutic Target Database, literature-reported target

Drugs by highest clinical status
Investigative: PMID21967808CR-16 (inhibitor)

Function: Acts upstream of phosphatidylinositol 3-kinase PIK3C3 to regulate the formation of autophagophores, the precursors of autophagosomes. Part of regulatory feedback loops in autophagy: acts both as a downstream effector and negative regulator of mammalian target of rapamycin complex 1 (mTORC1) via interaction with RPTOR. Activated via phosphorylation by AMPK and also acts as a regulator of AMPK by mediating phosphorylation of AMPK subunits PRKAA1, PRKAB2 and PRKAG1, leading to negatively regulate AMPK activity. May phosphorylate ATG13/KIAA0652 and RPTOR; however such data need additional evidences. Plays a role early in neuronal differentiation and is required for granule cell axon formation. May also phosphorylate SESN2 and SQSTM1 to regulate autophagy. Serine/threonine-protein kinase involved in autophagy in response to starvation.
EC number: EC 2.7.11.1
Class: Kinase
Synonyms: hATG1; Unc-51-like kinase 1; KIAA0722; Autophagy-related protein 1 homolog; ATG1
Gene: ULK1
Target: Serine/threonine-protein kinase ULK1 (ULK1)
